Organism: Mus musculus
Source: Gene Ontology annotations
Aspect: biological process
Evidence codes: IBA biological aspect of ancestor; IDA direct assay; IEA electronic annotation; IMP mutant phenotype; ISO sequence orthology; ISS sequence or structural similarity

Genes annotated directly (19):
- Nox4 (NADPH oxidase 4): involved in, ISO; IEA
- Sh3pxd2a (SH3 and PX domains 2A): involved in, ISO
- Nrros (negative regulator of reactive oxygen species): involved in, IMP PMID:24739962
- Cyb5r4 (cytochrome b5 reductase 4): involved in, IBA; IEA; ISO
- Cybb (cytochrome b-245, beta polypeptide): involved in, IMP PMID:24739962; IEA; ISO
- Cbs (cystathionine beta-synthase): acts upstream of or within, IMP PMID:10953023
- Cyba (cytochrome b-245, alpha polypeptide): involved in, ISO; IEA
- Noxo1 (NADPH oxidase organizer 1): acts upstream of or within, IDA PMID:12473664
- Nos2 (nitric oxide synthase 2, inducible): acts upstream of or within, IMP PMID:12933833
- Ncf2 (neutrophil cytosolic factor 2): acts upstream of or within, ISO PMID:10647999
- Aox3 (aldehyde oxidase 3): involved in, ISO
- Noxa1 (NADPH oxidase activator 1): acts upstream of or within, IDA PMID:12473664 | involved in, IEA; ISO
- Sh3pxd2b (SH3 and PX domains 2B): involved in, ISS; IEA; ISO
- Nqo1 (NAD(P)H dehydrogenase, quinone 1): involved in, ISO
- Immp2l (IMP2 inner mitochondrial membrane peptidase-like (S. cerevisiae)): acts upstream of or within, IMP PMID:21824519
- Sod2: acts upstream of or within, IMP PMID:10049502; IMP (occurs in liver) PMID:12176043; IMP PMID:15637112 | involved in, IEA; ISS; ISO
- Naglu (alpha-N-acetylglucosaminidase (Sanfilippo disease IIIB)): acts upstream of or within, IMP PMID:19409882
- Sod1: acts upstream of or within, IMP PMID:11404260 | involved in, IEA; ISO
- Slc1a1 (solute carrier family 1 (neuronal/epithelial high affinity glutamate transporter, system Xag), member 1): involved in, IMP (part of response to axon injury) PMID:27040821

Genes annotated directly: involved in, IEA (4):
Ccs, Nox1, Nox3, Sod3

Shown not to apply (1):
- Nrros : involved in, IDA PMID:29909984

Further genes annotated to more specific terms (21):
Fancc, Mpo, Mt3, Tafa4, Mb, Nos3, Cygb, Abcc1, Atp7a, Prdx2, Prg3, Rac2, Park7, Rac1, Ncf1, Duox1, Prdx1, Ncf4, Apoa4, Duox2, Edn1

GO term: superoxide metabolic process
The chemical reactions and pathways involving superoxide, the superoxide anion O2- (superoxide free radical), or any compound containing this species.
Identifier: GO:0006801
Synonyms: oxygen free radical metabolic process; oxygen free radical metabolism; superoxide free radical metabolic process; superoxide free radical metabolism; superoxide metabolism
Parent terms: is a reactive oxygen species metabolic process
Child terms with annotated genes: removal of superoxide radicals (16); superoxide anion generation (22)
